Organism: Rattus norvegicus
Source: Alliance of Genome Resources disease annotations
Evidence codes: IEA electronic annotation

Associated genes (1):
- Dlx5 (distal-less homeobox 5): implicated via orthology, IEA based on DLX5 (Hsa)

Disease: split hand-foot malformation 1 with sensorineural hearing loss
A split-hand/foot malformation characterized by split-hand/foot malformation and sensorineural hearing impairment that has material basis in homozygous mutation in the DLX5 gene on chromosome 7q21.
Identifier: DOID:0090024
Synonyms: congenital deafness and split hands and feet; congenital deafness with split hands and feet; SHFM1D; split-hand/foot malformation 1 with sensorineural hearing loss, autosomal recessive
Parent terms: is a autosomal recessive disease; is a split hand-foot malformation; is a sensorineural hearing loss; is a Congenital Foot Deformities; is a Congenital Hand Deformities
